# PLEKHA5

Organism: Homo sapiens
Source: Harmonizome dataset Pathway Commons Protein-Protein Interactions
Set type: interacting protein
Association: protein-protein associations from low-throughput or high-throughput protein-protein interaction data
Measurement: association by data aggregation

pleckstrin homology domain containing, family A member 5.  (NCBI Entrez Gene Database, 54477)

Genes (686):
RALB, PROM1, CHD3, USH1C, YWHAG, SEPTIN7, SPICE1, TAGLN2, NIN, STX4, COPZ1, TRAPPC4, CAB39, MTOR, CACYBP, MAX, EXTL3, SCAMP1, LZTS2, EPB41L2, SKP1, STAMBPL1, SPTAN1, DOCK1, LGR5,
CHP1, ZFYVE1, TOM1, ZFPL1, HDAC4, BLOC1S6, WWOX, RAN, SPTBN1, RAB5A, RAB33B, LAMP1, RAB11FIP1, PPFIA1, ATP6V1C1, YWHAZ, SEPTIN9, GOPC, RTKN, SH3PXD2A, PLIN3, SACK1B, AP2A1, ELMO3, TAP2,
CTNND1, ERGIC1, TBC1D22A, PLEKHA1, SCAMP2, ATP6V1G1, EPS8L3, NCKAP5L, CEP164, COPG1, KIF1A, VAV2, RTN3, EVPL, SORBS2, RAB11B, SORBS1, TBC1D22B, PTP4A1, GRB2, CDC42EP1, EXOC7, PPP5C, CHMP1A, SACM1L,
RABAC1, TLN2, STAM, LIN7C, RANBP17, KLC2, NCAPG, USE1, DCTN3, VPS28, TBC1D4, ARAP1, PFKFB2, STAT1, ARHGEF2, PTK2, DYNC1LI2, PHB1, PQBP1, TXLNA, RAB13, PDCD4, SH3RF3, FOXO3, CBL,
RPS6KA5, RAB2A, EXOC3, TRIM24, ANXA4, CFL1, VPS4A, SYK, LIMD1, KTN1, BET1, RAP1A, PKN2, RAB6A, STXBP3, EXOC4, MAPK8, AIDA, RABL6, STK3, RHEB, PLA2G4A, GNAI2, RMND1, STOML2,
ARL2, SH3RF1, NELFB, RBFOX1, TNRC6B, ASAH1, RAB1A, DENND4A, KLC4, VAPB, FRMPD3, AP3D1, DGKK, RANGAP1, RBX1, REEP4, GPRC5A, CDC25C, GIGYF1, CCP110, PTPN13, CDK18, GOSR1, KRT19, KLC1,
PPM1H, GNAI1, PRAF2, USP9X, YWHAQ, EXOC6, RASAL2, CPAP, ILKAP, HTT, IQGAP2, JAK1, CEP350, DENND4C, GBF1, VAMP3, CADPS2, TBK1, RABEP1, CCDC50, STX5, NCKIPSD, EIF2B2, MVP, ATP6V1C2,
GRIPAP1, USP8, GOLIM4, TCHP, PARD3, PPP4R3A, MARK2, SAR1A, SNF8, DOCK11, CLTA, RAB17, ANXA7, PITPNA, RAB3GAP1, SGK3, SIPA1L2, PAK4, SSX2IP, GOLPH3, VPS26A, COPE, PATJ, LGMN, ACTN4,
AP1M2, PDCD6IP, RAB14, RAB18, VIPAS39, PRKCD, RABL3, BAD, PALS1, MAPRE1, NF1, ARL1, SNX14, PKP2, UNC93B1, PLEC, CENPV, NOTCH1, TRIM28, PPM1A, LRCH4, DOCK6, ARF4, ABR, TNFAIP8,
NEDD4, MYH9, HCFC1, CLASP1, GNAS, SIPA1L3, COPB1, ANXA5, ASPSCR1, DYNC1I2, TSC2, CDC42, RADIL, GARRE1, EHD1, PIK3R1, AGAP3, CNPY3, PLEKHH1, SCAMP3, HGS, PRKDC, ANKRD11, TRIM32, CNN2,
GNB1, ABLIM1, URGCP, RIF1, MARK1, SDF4, NADK, RHOT2, XPO7, SNX5, LATS2, GLYR1, ATP6V0C, CDK1, VPS18, RAB23, DES, CTNNB1, NME7, MOSPD2, GAS7, ACOT11, MPHOSPH9, PGAM5, SMC2,
WBP4, ATP6V1B2, STEAP3, CCND1, EIF4ENIF1, LARP1, PPP1R13B, KIFC1, PHLDB2, DNMBP, RAP1GDS1, CDK4, EIF2B5, MAGI1, ANXA1, TBC1D5, SWAP70, ATM, MARK3, GIGYF2, PPP1CA, RAB10, PDS5B, RAPGEF4, BLOC1S5,
SLC25A33, STXBP4, KIAA1549, STAG1, PLS1, SEC61B, RALA, DIAPH1, DNM2, SMAD2, TBKBP1, UBC, TM9SF1, SNX2, MTCL2, RRAS2, SEC31A, RAB8A, MAP2K2, HDAC7, SHB, GDI2, PKP4, COG4, RACGAP1,
FGD4, NAPG, RAB35, CDK16, YWHAB, CEP192, EPS8, UHRF1, SMAD4, PRKAB1, TPX2, CSPP1, CPNE3, PLEKHA6, TAP1, MAST2, SH3BP5L, VAMP8, SIPA1L1, WASL, VAMP7, ARL8A, MAD2L1, PRKAR2A, GSK3B,
CCDC6, VAPA, STXBP2, SNPH, CNTROB, VPS35, HSPA1B, SEC61A1, ZW10, RAPGEF6, AMOTL1, BAZ1A, AMOT, CAMKK1, WASHC2A, NRBP1, RSU1, NSMCE3, VPS37B, TJP2, ATP6V1D, UCHL3, EXOC8, ZCCHC8, SEPTIN14,
MCM2, VPS16, IQGAP1, SEL1L, ZWINT, RICTOR, MOB1A, PPP1CB, CDC5L, FNBP1L, SNX4, KIAA1671, RAB43, PIK3C2A, GNA11, FLNB, CEP170B, KIF20B, PLEK2, SHROOM3, SEC22B, MAPK14, YWHAH, IRS2, ANXA3,
CLTC, SCP2, IRS4, PIK3C2B, PRKAG1, LIMA1, PHB2, CYLD, EIF2B3, MPDZ, ARL6IP1, VPS4B, CANX, NOTCH2, HOOK1, MAP2K3, STARD10, ANAPC1, TFRC, SNX3, CPNE1, BAIAP2, IQGAP3, SRGAP2, GAPVD1,
NCKAP1, PLEKHF2, ATG5, AGK, SH3KBP1, KIF5B, BAZ1B, ARAF, PITPNB, VTI1A, DCTN2, EIF4E2, PRPF40A, STX17, HDAC5, TP53BP2, SYNJ2BP, TANC2, RAB7A, FLOT1, SAMD4B, KRT20, CASK, NAV1, CEP250,
TRRAP, NELFA, CSNK1A1, ECSIT, STX18, ATP6V1E1, ARHGAP8, LMO7, NRAS, KIF3A, RHOA, AMPD2, ANXA9, EXOC2, PLEKHA2, ZFP36L2, USP54, JCAD, LAMB2, PTPN1, TPD52L1, RAB19, AURKB, VPS29, NUP50,
TLN1, CHMP1B, ATP6V1A, RAB11FIP2, EPS8L2, ARF1, NSF, VPS36, LRP10, ITCH, RAB21, OSBP, TRAPPC3, MYOF, CYFIP2, RAF1, YWHAE, APBB1, TXLNG, CHD4, CRTC2, PIN1, SIGMAR1, R3HDM1, SHKBP1,
CISD2, ARHGEF9, SPECC1L, IPCEF1, ULK3, MAPK7, RAB9A, WASF2, PLEKHG3, ARHGAP35, VAC14, MAP2K4, STX12, CPVL, VPS51, DST, ARHGEF10L, EXO1, ERGIC3, WNK1, KIF4A, DMTN, PLA2G4B, CLASP2, DYNC1H1,
KIAA0930, MAP3K2, EIF2B1, EPHA2, VASP, EIF2D, TCERG1, STARD5, ZWILCH, RAP2B, HLA-C, CHMP2A, COMMD3, GRIP1, PI4KB, SCARB2, CCDC88B, GNAI3, CDC42BPB, SEPTIN8, STX16, EHD4, PPFIBP1, CDK17, AP1G1,
SMC1A, RSF1, BCAP29, CEP170, KANSL1, LUZP1, PARP8, ERLIN2, ATP6V1H, STAT3, ELAVL1, EDC3, VTA1, ATP6V0D1, MYO7B, COPB2, SNX1, CSNK2A2, PSEN1, DIDO1, CCDC85C, IST1, CCDC92, RBM15, ACAP2,
COG3, PDS5A, ANXA11, RINT1, KIF1C, BCAP31, GOSR2, ANXA2, VPS33B, SNX12, CDK5, STX3, TJP1, BCCIP, MIPOL1, EXOC5, UPF1, OFD1, ECPAS, SFT2D3, MTMR12, EIF2B4, XPO4, CKAP5, DGKQ,
PDCD6, R3HDM2, VPS33A, PTPN14, RACK1, CIAO1, KIF2A, DUSP3, ENTR1, CDIPT, PPP2CA, BLTP3B, NINL, EPB41L3, DENND1A, PPP1R7, ATXN1, CHMP5, AKT1S1, PUM1, DOCK5, PLEKHG1, SEPTIN2, RAB5C, ADRM1,
XPOT, EXOC1, ERLIN1, SYNE2, SMC4, SCFD1, SMURF1, MTREX, PLEKHA7, SEPTIN11, SCFD2, KSR1, ARCN1, NUDC, RANBP1, BIN1, AP2B1, VPS25, TMED10, KIF1B, ATN1, CGN, PPP2R5D, PDZD11, AHNAK,
RIMS1, CEP72, RAB5B, MAPKAPK3, RHOT1, CALR, NIBAN2, SEC23A, TTC28, MAPK1, CRTC3, RASL11A, SNAP23, SAMD4A, CEP85, SNX13, ATG7, RALGPS2, SLC30A9, TBC1D1, OSBPL10, MAP2K1, BRAF, PPP1R9B, GAA,
LSM4, DDX6, TEC, SMC3, FUBP3, ANXA6, ADAM10, MAPK8IP3, MAPK3, SEPTIN10, RAC1

Link: http://www.ncbi.nlm.nih.gov/gene/54477
